Phenotype: increased heart right atrium weight
Species: Mus musculus
Database: Mouse Genome Informatics, Mammalian Phenotype annotations of single-gene genotypes
Description: more than average weight of the right atrium
Identifier: MP:0011917
Parent terms: is a increased heart right atrium size; is a abnormal heart right atrium weight

Genes whose perturbation gives this phenotype (1):
- Irx4 (Iroquois homeobox 4): Irx4<tm1Jse>/Irx4<tm1Jse> PMID:11238910
